TOXAPHENE
Homo sapiens, Harmonizome dataset DGIdb Drug Targets 2026

A highly complex mixture of several hundred polychlorinated compounds obtained by chlorination of camphene to an overall chlorine content of 67-69% by weight and having an overall empirical formula of C10H10Cl8 (including optical isomers, it could theoretically contain over 32,000 congeners). Toxaphene was used from the mid-1940s as an agricultural insecticide (mostly in the USA, particularly on corn and soybeans). Usage increased with the phasing out of DDT in the 1970s and it became the most heavily manufactured pesticide in the US, but it is now banned as a result of concerns over its toxicity and carcinogenicity. It is estimated that total production since its first use was around half a million tons. In the environment, most of the components of toxaphene get metabolised, but from 10 to >100 resist biodegradation, depending on the medium and the specialisation of the enzyme system. Breathing, drinking or eating high levels of toxaphene can damage the lungs, kidneys, and nervous system. (Chemical Entities of Biological Interest Ontology, CHEBI_77850)

Link: https://dgidb.org/results?searchType=drug&searchTerms=TOXAPHENE
Set type: drug
Association: protein-drug associations by data aggregation and curation
Measurement: association by data aggregation

Genes (1):
- CYP3A4 (cytochrome P450 family 3 subfamily A member 4)
